increased lymphocyte cell number
Rattus norvegicus, Rat Genome Database, Mammalian Phenotype annotations

greater than normal number of the cells involved in adaptive immune reactions of the body in most inflammatory and autoimmune diseases, including B cells, T cells and natural killer cells

Identifier: MP:0005013
Synonyms: increased lymphocyte count
Parent terms: is a increased leukocyte cell number; is a abnormal lymphocyte cell number
Child terms with annotated genes: increased B cell number (1); increased T cell number (2); increased NK cell number (2)

Genes whose perturbation gives this phenotype (2):
- P2ry2 (purinergic receptor P2Y2): PMID:19155635
- Sh2b3 (SH2B adaptor protein 3): PMID:25628389

Further genes annotated to more specific terms (3):
Atm, Rag2, Dpp4
